Therapeutic Target Database, successful target

Drugs by highest clinical status
Approved: Prasterone (inhibitor)
Phase 3: EPIANDROSTERONE (inhibitor)
Discontinued in Phase 2: CBF-BS2 (modulator)
Investigative: Hydroxyacetic Acid (inhibitor); Metazamide (inhibitor); 2'-Monophosphoadenosine 5'-Diphosphoribose (inhibitor)

Function: The main function of this enzyme is to provide reducing power (NADPH) and pentose phosphates for fatty acid and nucleic acid synthesis. Catalyzes the rate-limiting step of the oxidative pentose-phosphate pathway, which represents a route for the dissimilation of carbohydrates besides glycolysis.
EC number: EC 1.1.1.49
Class: CH-OH donor oxidoreductase
Synonyms: Glucose-6-phosphate 1-dehydrogenase
Gene: G6PD
Target: Glucose-6-phosphate dehydrogenase (G6PD)
